Organism: Homo sapiens
Source: Harmonizome dataset GO Biological Process Annotations 2015
Set type: biological process

Genes (353):
KANK1 CEMIP NFKBIE CD2AP ERBB4 PID1 APPL1 VAMP8 YWHAB EDAR VAMP4 KCNAB2 RAPGEF3 NKD2 DYNLL1 BCL2L1 CCL19 TLR7 GAS6 BAMBI FAF1 HSP90AB1 GPER1 JAK2 SLC9A1
LZTS2 PPM1B MFF CDC50A DACT3 NEDD4L ANP32B TPR RALB MAVS CASP8 PIK3R1 MAPK7 SMAD4 OTUD7B CLIP3 CDK5 APC2 RHOQ TOR1A PARP1 CRIPT MTCL1 FLNA GCC2
SFN IL18R1 SFRP5 HYAL2 PDPK1 RAB23 SNX3 SPAG5 SRI FZD7 VAMP2 UACA NF1 LEPROT RAMP3 TEK ACSL3 TCF7L2 TENM1 TLR9 CCDC22 CSF3 MTOR ARF6 PARK7
GZMB INPP5K PKD2 FZD1 CAMK4 USP17L2 TACC3 SH3TC2 PLK3 IL12B YWHAG SP100 TFDP1 NEK2 IL1B CCNB1 PINK1 GNAQ EMD ECT2 RACK1 NODAL B3GAT3 YWHAQ NMT1
GBF1 ATP5IF1 PKIG ANGPT1 MAPK8 PRKACA RBCK1 NLRP3 GLI3 IL10 PTPN14 LMNA EGFR ITGB1 TRIP6 AGTR2 OAZ2 DMTN CSK FYN BAD PTPN11 LACRT LITAF GPM6B
TNFSF14 HDAC8 LYPLA1 SYNJ2BP RAB11B SREBF1 RAB29 CDKN1A YWHAE OAZ1 VTI1B GOPC AXIN1 CAV3 C2CD5 BMP4 TCAF2 DACT1 PKDCC XPO4 KNSTRN NFKBIA SPIDR PIK3R2 ARHGEF16
TRIM29 JUP UHMK1 PPP3CA TLR3 EDA SFRP2 EPHA2 KPNA1 CNST MYO1C RHOG RAB11FIP5 TXN CDK5RAP3 FLCN TREM2 AR TMBIM1 KIF5B IL6 DPP10 PKD1 LRRK2 SHH
ITGA3 COMMD1 PSMD10 AKT1 DAB2 CYLD STX7 TRIM28 VAMP7 AKAP6 EIF2AK3 TBC1D10C SMAD3 UBR5 CLTC PKIA RIGI RCC2 LCP1 RANGAP1 RACGAP1 CHP2 BCAS3 OGG1 DMAP1
KCNE1 GSK3B BMF BARD1 TCAF1 SORBS1 CHERP PCNT SMO TLR2 TGFBR1 NLRP12 ZPR1 STX3 ANK3 TNF PBLD SEMA5A LYPLAL1 E2F1 BCL2 PDCD5 CDCA5 PRKCI WAPL
ICE1 ZIC1 THRA RBPMS IL18 GPD1L PPP3CC TMEM59 TGFB1 MDFI TLR4 FAM89B TAX1BP3 PDZK1 CABP1 HAX1 PMAIP1 ABCA12 TONSL RALGAPB TP53 MXI1 MBTPS1 CDK1 ADIPOQ
BID FIS1 MIEF1 LZTFL1 DAB2IP G3BP2 HDAC3 WNT3A SORL1 DNAJC27 MAPK14 RB1 SIN3A PRKN IFI27 FBXW11 TNFRSF1A RER1 LIF CDC50B SOX4 PCM1 SUFU RANGRF LDLRAP1
ITGB1BP1 MIEF2 NF2 WNK3 PPP3CB BCL2L11 GREM1 SIRT2 AP2M1 TGFB3 AXIN2 CDK5R1 APOD WWTR1 IPO5 SNX33 CAMK1 IL23A CD27 DLG1 XPO1 BMPR1A SPHK1 PPP2R5A LEP
CHRM1 ASTN2 IGF1 SLC51B SIRT1 ACTN2 STING1 SEC16B CDH1 PRDX1 CD36 PPM1A CEP290 STX8 RBM22 SNAI2 PARL VPS4A RASSF5 NFKBIL1 RHOA DYNLL2 PPFIA1 TRIM40 BCL3
MDM2 MDFIC EGF AKT2 CEP131 DYRK2 STX4 YWHAZ CDC42 NDEL1 LRRC15 PTPN1 PTGS2 APC GDI1 BECN1 NUMB CIB1 YWHAH BMP7 INS C1QTNF3 PARP10 MED1 CTNNB1
PPP3R1 PDE2A CHP1

Gene list: regulation of cellular protein localization
Link: http://amigo.geneontology.org/amigo/term/GO:1903827
